Gene set: Retinal cone dystrophy 4
Species: Homo sapiens
Database: Enrichr library Rare Diseases AutoRIF Gene Lists
Set type: genes associated with a disease
Resource: https://amp.pharm.mssm.edu/geneshot/

Genes (10):
ABCA4, CNGB3, ERG, GNAT2, GUCY2D, KCNV2, PDE6C, PRPH, RHO, RPGR
